SNORD111B (Homo sapiens): relations recorded in curated interaction databases

SNORD111B interacts with RNA28S5 (IntAct) [PMID 27184079].